Relations of Homo sapiens C8orf48 in curated interaction databases, through Pathway Commons

C8orf48 interacts with CARD10 (IntAct/BioGRID) [PMID 32296183]; CCDC85B (IntAct/BioGRID/HPRD) [PMID 16189514]; CHAT (IntAct) [PMID 32814053]; DMWD (IntAct) [PMID 32814053]; DR1 (IntAct) [PMID 32814053]; FGFR3 (IntAct) [PMID 32814053]; GRIN2C (IntAct) [PMID 32814053]; GTF3C3 (IntAct) [PMID 32814053]; HRAS (IntAct) [PMID 32814053]; HSPB1 (IntAct) [PMID 32814053]; KDM1A (IntAct/BioGRID) [PMID 23455924]; KIF1B (IntAct) [PMID 32814053]; KRT40 (IntAct/BioGRID) [PMID 25416956]; MCC (IntAct/BioGRID) [PMID 32296183]; MDFI (IntAct/BioGRID/HPRD) [PMID 16189514, 19060904, 32296183]; NEFL (IntAct) [PMID 32814053]; OPTN (IntAct) [PMID 32814053]; PRPS1 (IntAct) [PMID 32814053]; RNF11 (IntAct) [PMID 32814053]; SPRED1 (IntAct) [PMID 32814053]; TARDBP (IntAct) [PMID 32814053]; TSC1 (IntAct) [PMID 32814053]; WFS1 (IntAct) [PMID 32814053].